microRNA set: acetylcholine catabolic process in synaptic cleft (GO:0001507)
Species: Homo sapiens
Database: miEAA, GO Annotations indirect mature

microRNAs (3):
hsa-miR-124-5p, hsa-miR-212-3p, hsa-miR-335-5p
